# DNPH1

Organism: Homo sapiens
Source: Harmonizome dataset Pathway Commons Protein-Protein Interactions
Set type: interacting protein
Association: protein-protein associations from low-throughput or high-throughput protein-protein interaction data
Measurement: association by data aggregation

2'-deoxynucleoside 5'-phosphate N-hydrolase 1. This gene was identified on the basis of its stimulation by c-Myc protein. The latter is a transcription factor that participates in the regulation of cell proliferation, differentiation, and apoptosis. The exact function of this gene is not known but studies in rat suggest a role in cellular proliferation and c-Myc-mediated transformation. Two alternative transcripts encoding different proteins have been described. [provided by RefSeq, Jul 2008] (NCBI Entrez Gene Database, 10591)

Genes (12):
DSTN, FTSJ1, HNF4A, PILRA, POT1, PRDX1, SSU72, TERF1, UBA1, UBC, UBR1, ZNF593

Link: http://www.ncbi.nlm.nih.gov/gene/10591
